Disease: SAPHO syndrome
Species: Rattus norvegicus
Database: Rat Genome Database disease ontology annotations
Description: A syndrome characterized by synovitis, acne, pustulosis, hyperostosis and osteitis.
Identifier: DOID:13677
Synonyms: acquired hyperostosis syndrome; Acquired Hyperostosis Syndromes; SAPHO syndromes; synovitis, acne, pustlosis, hyperostosis, and osteomyelitis; synovitis, acne, pustulosis palmaris, hyperostosis, osteomyelitis syndrome
Parent terms: is a syndrome; is a osteochondrodysplasia
Evidence codes: ISO sequence orthology

Genes annotated directly (5):
- Cdkal1 (CDKAL1 threonylcarbamoyladenosine tRNA methylthiotransferase): ISO from CTD PMID:27936930
- Mdm2 (MDM2 proto-oncogene): ISO from CTD PMID:19779722
- Pstpip2 (proline-serine-threonine phosphatase-interacting protein 2): ISO from CTD PMID:27106250
- Tnf (tumor necrosis factor): ISO from CTD PMID:27108452
- Tp53 (tumor protein p53): ISO from CTD PMID:19779722
